Organism: Homo sapiens
Source: Harmonizome dataset GO Biological Process Annotations 2015
Set type: biological process

Genes (9):
- INHBA (inhibin subunit beta A)
- TBX3 (T-box transcription factor 3)
- GATA3 (GATA binding protein 3)
- AQP1 (aquaporin 1 (Colton blood group))
- FZD4 (frizzled class receptor 4)
- AGTR2 (angiotensin II receptor type 2)
- CRHR1 (corticotropin releasing hormone receptor 1)
- TMF1 (TATA element modulatory factor 1)
- GHRL (ghrelin and obestatin prepropeptide)

Set: endocrine hormone secretion
The regulated release of a hormone into the circulatory system. (Gene Ontology, GO_0060986)
Link: http://amigo.geneontology.org/amigo/term/GO:0060986
